# intermediate filament

Organism: Gallus gallus
Source: Gene Ontology annotations
Aspect: cellular component
Evidence codes: IBA biological aspect of ancestor; IDA direct assay; IEA electronic annotation; ISS sequence or structural similarity

A cytoskeletal structure that forms a distinct elongated structure, characteristically 10 nm in diameter, that occurs in the cytoplasm of eukaryotic cells. Intermediate filaments form a fibrous system, composed of chemically heterogeneous subunits and involved in mechanically integrating the various components of the cytoplasmic space. Intermediate filaments may be divided into five chemically distinct classes: Type I, acidic keratins; Type II, basic keratins; Type III, including desmin, vimentin and others; Type IV, neurofilaments and related filaments; and Type V, lamins.

Genes annotated directly (7):
- A0A8V0YZ16: colocalizes with, IEA | is active in, IBA | located in, IEA
- VIM (vimentin): is active in, IBA | located in, IEA; ISS
- DSP (desmoplakin): colocalizes with, IBA; IEA
- NES (nestin): is active in, IBA
- A0A8V0ZNK1: is active in, IBA
- DES (desmin): is active in, IBA | located in, IDA (part of gizzard smooth muscle) PMID:8006065; IEA
- BFSP1 (beaded filament structural protein 1): is active in, IBA

Genes annotated directly: located in, IEA (99):
- 121107573 (corneous beta protein family 3 subfamily A member 4)
- 121107576 (corneous beta protein family 3 subfamily B member 5A)
- A0A8V0Z3T2
- A0A8V0ZLA7
- A0A8V0ZMG0
- A0A8V0ZNR3
- A0A8V0ZZB9
- A0A8V1A0P2
- A0A8V1A1G3
- A0A8V1A4P5
- A0A8V1A6C9
- A0A8V1A9J3
- A0A8V1A9T1
- A0A8V1AA44
- A0A8V1ADY3
- A0A8V1AEJ5
- A0A8V1AFB5
- A0A8V1AFF4
- A0A8V1AGX7
- A0A8V1AHR0
- A0A8V1AJ49
- CBP1A1 (corneous beta protein family 1 subfamily A member 1)
- CBP1A2 (corneous beta protein family 1 subfamily A member 2)
- CBP1A3 (corneous beta protein family 1 subfamily A member 3)
- CBP1A4 (corneous beta protein family 1 subfamily A member 4)
- CBP1A7 (corneous beta protein family 1 subfamily A member 7)
- CBP1B1 (corneous beta protein family 1 subfamily B member 1)
- CBP1B2 (corneous beta protein family 1 subfamily B member 2)
- CBP2A1 (corneous beta protein family 2 subfamily A member 1)
- CBP2B1 (corneous beta protein family 2 subfamily B member 1)
- CBP2D1 (corneous beta protein family 2 subfamily D member 1)
- CBP2F1 (corneous beta protein family 2 subfamily F member 1)
- CBP2G1 (corneous beta protein family 2 subfamily G member 1)
- CBP2H1 (corneous beta protein family 2 subfamily H member 1)
- CBP2I1 (corneous beta protein family 2 subfamily I member 1)
- CBP2J1 (corneous beta protein family 2 subfamily J member 1)
- CBP2K1 (corneous beta protein family 2 subfamily K member 1)
- CBP2L1 (corneous beta protein family 2 subfamily L member 1)
- CBP2M1 (corneous beta protein family 2 subfamily M member 1)
- CBP2N1 (corneous beta protein family 2 subfamily N member 1)
- CBP2P1C (corneous beta protein family 2 subfamily P member 1C)
- CBP2Q1M (corneous beta protein family 2 subfamily Q member 1M)
- CBP3A1 (corneous beta protein family 3 subfamily A member 1)
- CBP3A2 (corneous beta protein family 3 subfamily A member 2)
- CBP3B1 (corneous beta protein family 3 subfamily B member 1)
- CBP3B2 (corneous beta protein family 3 subfamily B member 2)
- CBP3B4B (corneous beta protein family 3 subfamily B member 4B)
- CBP4B1A (corneous beta protein family 4 subfamily B member 1A)
- CBP5B1 (corneous beta protein family 5 subfamily B member 1)
- CBP5C1 (corneous beta protein family 5 subfamily C member 1)
- CBP6A1 (corneous beta protein family 6 subfamily A member 1)
- CBP6B1 (corneous beta protein family 6 subfamily B member 1)
- CBP6D1 (corneous beta protein family 6 subfamily D member 1)
- CBP6E1 (corneous beta protein family 6 subfamily E member 1)
- CBP6F1 (corneous beta protein family 6 subfamily F member 1)
- CBP6L1 (corneous beta protein family 6 subfamily L member 1)
- CBP6O1C (corneous beta protein family 6 subfamily O member 1C)
- CBP6P1A (corneous beta protein family 6 subfamily P member 1A)
- CBP6P1F (corneous beta protein family 6 subfamily P member 1F)
- CBP6Q1I (corneous beta protein family 6 subfamily Q member 1I)
- CBP6R1D (corneous beta protein family 6 subfamily R member 1D)
- CBP7E1 (corneous beta protein family 7 subfamily E member 1)
- CBP7K1 (corneous beta protein family 7 subfamily K member 1)
- CBP8A1 (corneous beta protein family 8 subfamily A member 1)
- CBP8A3B (corneous beta protein family 8 subfamily A member 3B)
- CBP8B1 (corneous beta protein family 8 subfamily B member 1)
- CBP8D2B (corneous beta protein family 8 subfamily D member 2B)
- CBP8E1B (corneous beta protein family 8 subfamily E member 1B)
- CBP8V1B (corneous beta protein family 8 subfamily V member 1B)
- CBP8V3C (corneous beta protein family 8 subfamily V member 3C)
- E1C3X5
- EDBETA (epidermal differentiation protein beta)
- EIF6 (eukaryotic translation initiation factor 6)
- JUP (junction plakoglobin)
- KRT18 (keratin 18)
- LOC100858797
- LOC107054158 (uncharacterized LOC107054158)
- LOC112533192 (uncharacterized LOC112533192)
- LOC121106522
- LOC121107569
- LOC121107570
- LOC121107573
- LOC121107574
- LOC121112208
- LOC121113478 (beta-keratin-related protein-like)
- LOC124418108
- LOC396480
- LOC426913
- LOC431325
- LOC769139
- MNS1 (meiosis specific nuclear structural 1)
- P02450
- P04458
- P04459
- P20307
- P20308
- PKP2 (plakophilin 2)
- SLC1A4 (solute carrier family 1 member 4)
- TLK2 (tousled-like kinase 2)

Genes annotated directly: colocalizes with, IBA (5):
DST, EVPL, LOC107050955, MACF1, PPL

Genes annotated directly: is active in, IBA | located in, IEA (5):
- SYNM (synemin)
- NEFM (neurofilament, medium polypeptide)
- BFSP2 (beaded filament structural protein 2)
- NEFL (neurofilament, light polypeptide)
- GFAP (glial fibrillary acidic protein)

Further genes annotated to more specific terms (40):
KRT9, GPER1, LOC121109863, LOC768978, TCHP, KRT14, KRT40, LOC100857659, KRT24, LOC107055419, KRT80, SACK1H, LOC112529929, LOC121107692, A0A8V0ZYG9, KRT75, KRT10, KRT75L4, LMNB1, A0A8V1A8U0, FBF1, KRT17, CSNK1A1, LOC431300, KRT7,
KRT3, LDLRAP1, KRT23, KRT8, KRT13, UPP2, KRT5, KRT75L2, KRT75L1, CLDN11, PRPH, LOC771995, NEFH, KRT6A, A0A8V0X889

Identifier: GO:0005882
Parent terms: is a polymeric cytoskeletal fiber; part of intermediate filament cytoskeleton
Child terms with annotated genes: lamin filament (2); neurofilament (5); keratin filament (35); type III intermediate filament (3)
